glutamate receptor activity
Caenorhabditis elegans, Gene Ontology annotations

Combining with glutamate and transmitting the signal from one side of the membrane to the other to initiate a change in cell activity.

Identifier: GO:0008066
Parent terms: is a transmembrane signaling receptor activity
Child terms with annotated genes: glutamate-gated receptor activity (2); G protein-coupled glutamate receptor activity (5)
Aspect: molecular function
Evidence codes: IBA biological aspect of ancestor

Genes annotated directly: enables, IBA (7):
- glr-1 (Glutamate receptor 1)
- glr-2 (Glutamate receptor 2)
- glr-3 (Glutamate receptor ionotropic, kainate glr-3)
- glr-4 (GLutamate Receptor family (AMPA))
- glr-5 (GLutamate Receptor family (AMPA))
- glr-6 (Glutamate receptor ionotropic, kainate 2;Ionotropic glutamate receptor C-terminal domain-containing protein)
- glr-7 (GLutamate Receptor family (AMPA))

Further genes annotated to more specific terms (6):
mgl-3, F35H10.10, mgl-1, C30A5.10, mgl-2, nmr-2
